# U-87MG ATCC

Organism: Homo sapiens
Source: Enrichr library DepMap WG CRISPR Screens Sanger CellLines 2019
Set type: genes whose CRISPR knockout reduces the fitness of a cancer cell line
Resource: https://depmap.org/

Genes (268):
DDX11, PSMG2, EIF1AY, FAM216B, ANLN, CDCA5, FERMT2, LCE2B, EEFSEC, NXF2, OLA1, CDK12, ZNF85, CCNL1, RTEL1, KRTAP10-9, UFL1, ZC3H13, H3C15, WDR46, OSBPL8, PRRT4, CHCHD3, ACSL4, NELFA,
UTP23, POLQ, MRGBP, PELO, CFL1, NOP9, CRIPTO, ACTR3, LYRM2, BPTF, TAF1D, TTF1, SLX4, GEN1, PPP1CA, NBAS, CDCA2, VPS4A, PPAN-P2RY11, PSMD8, EAPP, PTMA, VHL, MRPL57, CDK2,
H3C8, H2AB1, ZNF730, TUBB4B, ZMYND8, ALG10B, ZNF285, SKA3, METAP1, DDX39A, MRPS31, KDM5C, MRPS33, DDA1, RSPH9, DDX55, SNRPC, DCLRE1B, RPL22L1, GTF2IRD2, TIMM23, JUN, H2AX, DEFB4A, H3-3B,
DMRTC2, PNISR, HASPIN, VCX2, SLF2, CCDC174, PDAP1, ZNF574, ATP5MF, METAP2, CEP85, POLR1D, ANKRD36, PRP4K, GOLT1B, FOXM1, KIF22, SFSWAP, RBMS1, ARHGAP11A, KRTAP5-8, ZNF443, ATP2B1, GAR1, MAD2L1BP,
INTS5, NKAIN2, PRKRA, PKN2, MYH9, HNRNPA2B1, PZP, PAXBP1, MRPL35, EXTL3, PRCC, CCDC86, RPS19BP1, PTK2, USP36, TAF8, IPO9, USP7, C6orf62, LIMS4, ORC5, NUDCD3, SUGT1, MIS18BP1, HMGCLL1,
C1QTNF9, GMNN, MAGEA2, TFDP1, CFLAR, BUD13, CA5A, PTBP1, EGLN1, PFDN1, TBCC, SFTPA1, INTS12, PFN1, SSX3, HIGD2A, POLR1E, ING3, PHGR1, MED12, UQCRQ, ISY1-RAB43, RPL10, NISCH, NFE2L3,
KAT5, RPN1, NSMCE4A, RGPD2, SRP14, TCERG1, DYNLL1, MT1A, ACIN1, HIF1AN, TAF3, PDCD2, EPCAM, BMP4, CDCA3, LIG1, CDK4, SRF, PRAMEF1, KANSL1, PSMG1, GJA1, MCPH1, AVPR1A, UFC1,
QRICH1, PRKRIP1, HIKESHI, ACTR1A, GTF2H4, NOL11, KRTAP5-3, TAF2, LYRM7, UBE2S, MDM2, MET, PLEKHM1, MED29, RPL29, POLR1G, CCDC12, EP400, PDCD5, BORA, NOP53, ANAPC15, PDS5A, NHLRC2, CPSF4,
TIPARP, ATP5MGL, AADAT, ZNHIT3, KRT86, BTF3, ZNF236, NOLC1, PRAC1, ZFC3H1, NFYA, SGO2, C19orf53, DNMT1, ARL5A, GPX4, OSBP, HLA-DRB1, PSTK, NACA, RBM28, ATP5PF, CPD, RPAIN, VCF2,
GLE1, ZNF593, AP1S2, PPIE, ARPC2, TLK2, RRP36, ZMAT2, SVBP, SRP72, CEPT1, ASCC3, ZNF705D, ZNHIT6, USP8, CMC2, TWF1, RAB1A, SSX5, NUMA1, TPI1, UBA5, ELMO2, PRR23D1, TRAPPC13,
NOC3L, FANCM, CELSR2, KMT5B, CDC25B, FAM120A2P, RNF25, DIS3, KLF10, CUL2, NPHP3, WNT6, GNL1, TUBG2, IFNL2, KRTAP4-8, AGAP6, PRAMEF11
